Organism: Homo sapiens
Source: Probes & Drugs

Targets (5):
- KCNH2 (potassium voltage-gated channel subfamily H member 2): biochemical pActivity 4.16; cellular pActivity 4.16
- CYP2C9 (cytochrome P450 family 2 subfamily C member 9): biochemical pActivity 4.38
- CYP3A4 (cytochrome P450 family 3 subfamily A member 4): biochemical pActivity 4.05
- TACR3 (tachykinin receptor 3): antagonist; biochemical pActivity 7.6; cellular pActivity 7.7; drug target
- CYP2C19 (cytochrome P450 family 2 subfamily C member 19): biochemical pActivity 4.32

Compound: Fezolinetant
